inner cell mass cell differentiation
Sus scrofa, Gene Ontology annotations

The process in which a relatively unspecialized cell acquires specialized features of an inner cell mass cell.

Identifier: GO:0001826
Parent terms: is a cell differentiation; part of blastocyst formation
Aspect: biological process
Evidence codes: IEA electronic annotation

Genes annotated directly (1):
- TFAP2C (transcription factor AP-2 gamma): involved in, IEA
